# 4-hydroxy-3-all-trans-polyprenylbenzoate oxygenase activity

Organism: Homo sapiens
Source: Gene Ontology annotations
Aspect: molecular function
Evidence codes: IDA direct assay; IEA electronic annotation

Catalysis of the reaction: 4-hydroxy-3-all-trans-polyprenylbenzoate + 2 H+ + O2 + 2 reduced [2Fe-2S]-[ferredoxin] = 3,4-dihydroxy-5-all-trans-polyprenylbenzoate + H2O + 2 oxidized [2Fe-2S]-[ferredoxin].

Genes annotated directly (1):
- COQ6 (coenzyme Q6, monooxygenase): enables, IDA (part of ubiquinone biosynthetic process) PMID:38425362; IEA

Identifier: GO:0106364
Parent terms: is a oxidoreductase activity, acting on paired donors, with incorporation or reduction of molecular oxygen, reduced iron-sulfur protein as one donor, and incorporation of one atom of oxygen
